Relations of Homo sapiens MARVELD2 in MSigDB transcription factor motif sets, through Pathway Commons

MARVELD2 has its expression controlled by ATP12A.